regulation of epithelial cell differentiation
Homo sapiens, Harmonizome dataset GO Biological Process Annotations 2023

Any process that modulates the frequency, rate or extent of epithelial cell differentiation. (Gene Ontology, GO_0030856)

Link: http://amigo.geneontology.org/amigo/term/GO_0030856
Set type: biological process
Association: gene-biological process associations from curated gene annotations
Measurement: association by literature curation

Genes (19):
- IFNG (interferon gamma)
- CEACAM1 (CEA cell adhesion molecule 1)
- SOX9 (SRY-box transcription factor 9)
- OXSR1 (oxidative stress responsive kinase 1)
- FOXN1 (forkhead box N1)
- AJAP1 (adherens junctions associated protein 1)
- CEBPB (CCAAT enhancer binding protein beta)
- DSPP (dentin sialophosphoprotein)
- ALOX15B (arachidonate 15-lipoxygenase type B)
- GATA3 (GATA binding protein 3)
- CAV1 (caveolin 1)
- DLL1 (delta like canonical Notch ligand 1)
- MAFG (MAF bZIP transcription factor G)
- MAFF (MAF bZIP transcription factor F)
- BLTP1 (bridge-like lipid transfer protein family member 1)
- CD24 (CD24 molecule)
- PRKX (protein kinase cAMP-dependent X-linked catalytic subunit)
- APOLD1 (apolipoprotein L domain containing 1)
- KLF7 (KLF transcription factor 7)
